# GO0007399 nervous system development

Organism: Homo sapiens
Source: miEAA, miRWalk GO mature

microRNAs (190):
hsa-let-7a-5p, hsa-let-7b-5p, hsa-let-7c-5p, hsa-let-7e-5p, hsa-let-7f-5p, hsa-miR-1-3p, hsa-miR-100-5p, hsa-miR-101-3p, hsa-miR-103a-3p, hsa-miR-106a-5p, hsa-miR-106b-3p, hsa-miR-106b-5p, hsa-miR-107, hsa-miR-10a-5p, hsa-miR-10b-5p, hsa-miR-122-5p, hsa-miR-1229-3p, hsa-miR-124-3p, hsa-miR-125a-5p, hsa-miR-125b-5p, hsa-miR-126-3p, hsa-miR-126-5p, hsa-miR-1260b, hsa-miR-128-3p, hsa-miR-1296-5p,
hsa-miR-1303, hsa-miR-130a-3p, hsa-miR-130b-3p, hsa-miR-130b-5p, hsa-miR-132-3p, hsa-miR-133a-3p, hsa-miR-134-5p, hsa-miR-138-5p, hsa-miR-140-5p, hsa-miR-141-3p, hsa-miR-142-3p, hsa-miR-145-5p, hsa-miR-146a-5p, hsa-miR-147a, hsa-miR-148a-3p, hsa-miR-148b-3p, hsa-miR-149-5p, hsa-miR-150-5p, hsa-miR-151a-3p, hsa-miR-153-3p, hsa-miR-155-5p, hsa-miR-15a-5p, hsa-miR-15b-5p, hsa-miR-16-5p, hsa-miR-17-3p,
hsa-miR-17-5p, hsa-miR-181a-2-3p, hsa-miR-181a-5p, hsa-miR-181b-5p, hsa-miR-181c-5p, hsa-miR-181d-5p, hsa-miR-182-5p, hsa-miR-183-5p, hsa-miR-185-5p, hsa-miR-186-5p, hsa-miR-18a-3p, hsa-miR-18a-5p, hsa-miR-191-5p, hsa-miR-1914-5p, hsa-miR-192-5p, hsa-miR-193a-3p, hsa-miR-193b-3p, hsa-miR-194-5p, hsa-miR-195-5p, hsa-miR-196a-5p, hsa-miR-197-3p, hsa-miR-198, hsa-miR-199a-3p, hsa-miR-199a-5p, hsa-miR-199b-5p,
hsa-miR-19a-3p, hsa-miR-19b-3p, hsa-miR-200a-3p, hsa-miR-200b-3p, hsa-miR-200c-3p, hsa-miR-204-5p, hsa-miR-205-5p, hsa-miR-20a-5p, hsa-miR-20b-5p, hsa-miR-21-5p, hsa-miR-210-3p, hsa-miR-212-3p, hsa-miR-215-5p, hsa-miR-217-5p, hsa-miR-218-5p, hsa-miR-219a-5p, hsa-miR-22-3p, hsa-miR-221-3p, hsa-miR-222-3p, hsa-miR-223-3p, hsa-miR-23a-3p, hsa-miR-23b-3p, hsa-miR-24-3p, hsa-miR-25-3p, hsa-miR-26b-5p,
hsa-miR-27a-3p, hsa-miR-27b-3p, hsa-miR-28-5p, hsa-miR-296-3p, hsa-miR-29a-3p, hsa-miR-29b-2-5p, hsa-miR-29b-3p, hsa-miR-29c-3p, hsa-miR-301a-3p, hsa-miR-302d-3p, hsa-miR-30a-3p, hsa-miR-30a-5p, hsa-miR-30c-5p, hsa-miR-30d-5p, hsa-miR-31-3p, hsa-miR-32-5p, hsa-miR-320a-3p, hsa-miR-320b, hsa-miR-320c, hsa-miR-324-3p, hsa-miR-324-5p, hsa-miR-326, hsa-miR-328-3p, hsa-miR-330-3p, hsa-miR-331-3p,
hsa-miR-335-5p, hsa-miR-337-3p, hsa-miR-339-5p, hsa-miR-33a-5p, hsa-miR-340-5p, hsa-miR-345-5p, hsa-miR-346, hsa-miR-34a-5p, hsa-miR-34b-3p, hsa-miR-34b-5p, hsa-miR-34c-5p, hsa-miR-361-5p, hsa-miR-363-3p, hsa-miR-365a-3p, hsa-miR-3691-5p, hsa-miR-372-3p, hsa-miR-373-3p, hsa-miR-374a-5p, hsa-miR-375-3p, hsa-miR-376a-5p, hsa-miR-378a-3p, hsa-miR-383-5p, hsa-miR-384, hsa-miR-409-3p, hsa-miR-421,
hsa-miR-423-3p, hsa-miR-423-5p, hsa-miR-424-5p, hsa-miR-425-5p, hsa-miR-429, hsa-miR-455-3p, hsa-miR-484, hsa-miR-485-3p, hsa-miR-503-5p, hsa-miR-504-5p, hsa-miR-505-3p, hsa-miR-505-5p, hsa-miR-509-3p, hsa-miR-520g-3p, hsa-miR-520h, hsa-miR-524-5p, hsa-miR-548d-3p, hsa-miR-559, hsa-miR-615-3p, hsa-miR-617, hsa-miR-625-5p, hsa-miR-626, hsa-miR-671-5p, hsa-miR-7-5p, hsa-miR-744-5p,
hsa-miR-760, hsa-miR-765, hsa-miR-769-3p, hsa-miR-769-5p, hsa-mir-877, hsa-miR-877-3p, hsa-miR-877-5p, hsa-miR-9-5p, hsa-miR-92a-3p, hsa-miR-92b-3p, hsa-miR-93-5p, hsa-miR-96-5p, hsa-miR-98-5p, hsa-miR-99a-5p, hsa-miR-99b-5p
